negative regulation of nodal signaling pathway (GO:1900108)
Danio rerio, FishEnrichr library GO Biological Process GeneRIF Predicted zscore

Set type: genes predicted for the term from their co-expression with genes already linked to it

Genes (71):
- wnt11 (wingless-type MMTV integration site family, member 11)
- cdc25b (cell division cycle 25B)
- nucleolin (nucleolin multifunctional protein)
- cdh1 (cadherin 1, type 1, E-cadherin (epithelial))
- wee1 (WEE1 G2 checkpoint kinase)
- nolc1 (nucleolar and coiled-body phosphoprotein 1)
- her1 (hairy-related 1)
- wnt5b (wingless-type MMTV integration site family, member 5b)
- itga5 (integrin subunit alpha 5)
- smarca4a (SWI/SNF related BAF chromatin remodeling complex subunit ATPase 4a)
- pip5k1aa (phosphatidylinositol-4-phosphate 5-kinase, type I, alpha, a)
- sall4 (spalt-like transcription factor 4)
- gata6 (GATA binding protein 6)
- gata5 (GATA binding protein 5)
- aplnrb (apelin receptor b)
- aspm (assembly factor for spindle microtubules)
- akap12b (A-kinase anchoring protein 12b)
- ctcf (CCCTC-binding factor (zinc finger protein))
- ncapd2 (non-SMC condensin I complex, subunit D2)
- efnb2b (ephrin B2b)
- ism1 (isthmin 1)
- fgfr1a (fibroblast growth factor receptor 1a)
- tll1 (tolloid-like 1)
- snai1a (snail family zinc finger 1a)
- wnt8a (wingless-type MMTV integration site family, member 8a)
- adar (adenosine deaminase RNA specific)
- nog1 (noggin 1)
- dvl2 (dishevelled segment polarity protein 2)
- sulf1 (sulfatase 1)
- fgf3 (fibroblast growth factor 3)
- egfra (epidermal growth factor receptor a (erythroblastic leukemia viral (v-erb-b) oncogene homolog, avian))
- pard6gb (par-6 family cell polarity regulator gamma b)
- chd7 (chromodomain helicase DNA binding protein 7)
- smad5 (SMAD family member 5)
- acvr1l (activin A receptor, type 1 like)
- grhl3 (grainyhead like transcription factor 3)
- tnpo2a (transportin 2a)
- ctnna1 (catenin alpha 1)
- rbpja (recombination signal binding protein for immunoglobulin kappa J region a)
- gsc (goosecoid)
- racgap1 (Rac GTPase activating protein 1)
- sox32 (SRY-box transcription factor 32)
- chrd (chordin)
- ctnnb2 (catenin, beta 2)
- ndr2 (nodal-related 2)
- prpf8 (pre-mRNA processing factor 8)
- cdt1 (chromatin licensing and DNA replication factor 1)
- prdm5 (PR domain containing 5)
- chd8 (chromodomain helicase DNA binding protein 8)
- tdgf1 (teratocarcinoma-derived growth factor 1)
- abrab (actin binding Rho activating protein b)
- llgl2 (LLGL scribble cell polarity complex component 2)
- crabp2b (cellular retinoic acid binding protein 2, b)
- kif7 (kinesin family member 7)
- yap1 (Yes1 associated transcriptional regulator)
- pak4 (p21 protein (Cdc42/Rac)-activated kinase 4)
- hcfc1a (host cell factor C1a)
- uhrf1 (ubiquitin-like with PHD and ring finger domains 1)
- tbxta (T-box transcription factor Ta)
- lft1 (lefty1)
- lft2 (lefty2)
- fgf8a (fibroblast growth factor 8a)
- has2 (hyaluronan synthase 2)
- ror2 (receptor tyrosine kinase-like orphan receptor 2)
- irx7 (iroquois homeobox 7)
- esco2 (establishment of sister chromatid cohesion N-acetyltransferase 2)
- pdlim5a (PDZ and LIM domain 5a)
- anln (anillin, actin binding protein)
- rarab (retinoic acid receptor, alpha b)
- dkk1b (dickkopf WNT signaling pathway inhibitor 1b)
- vangl2 (VANGL planar cell polarity protein 2)
